Organism: Mus musculus
Source: miEAA, GO Annotations indirect mature

microRNAs (4):
mmu-miR-133a-3p, mmu-miR-1942, mmu-miR-342-3p, mmu-miR-377-3p

microRNA set: basolateral part of cell (GO:1990794)
